microRNA set: GO0005010 insulin like growth factor activated receptor activity
Species: Homo sapiens
Database: miEAA, miRWalk GO mature

microRNAs (46):
hsa-let-7e-5p, hsa-miR-96-5p, hsa-miR-335-5p, hsa-miR-194-5p, hsa-miR-196a-5p, hsa-miR-9-5p, hsa-miR-215-5p, hsa-miR-20b-5p, hsa-miR-1226-3p, hsa-miR-192-5p, hsa-miR-455-3p, hsa-miR-1271-5p, hsa-miR-320a-3p, hsa-miR-183-5p, hsa-miR-423-3p, hsa-miR-145-5p, hsa-miR-138-5p, hsa-miR-223-3p, hsa-miR-376c-3p, hsa-miR-92a-3p, hsa-miR-139-5p, hsa-miR-657, hsa-miR-217-5p, hsa-miR-128-3p, hsa-miR-99a-5p,
hsa-miR-34a-5p, hsa-miR-375-3p, hsa-miR-100-5p, hsa-miR-182-5p, hsa-miR-16-5p, hsa-miR-30a-5p, hsa-miR-133b, hsa-miR-376a-3p, hsa-miR-92b-3p, hsa-miR-383-5p, hsa-miR-7-5p, hsa-miR-152-3p, hsa-miR-181b-5p, hsa-miR-148a-3p, hsa-miR-26b-5p, hsa-miR-122-5p, hsa-miR-484, hsa-let-7d-5p, hsa-miR-155-5p, hsa-miR-126-3p, hsa-miR-497-5p
